Gene set: MP_DECREASED_FATTY_ACID_BETA_OXIDATION
Species: Mus musculus
Database: MSigDB 2026.2.Mm, Mammalian Phenotype Ontology
Description: decreased rate or incidence of the process that results in the complete oxidation of a long-chain fatty acid, beginning with the addition of coenzyme A to a fatty acid, with successive cycles of reactions during each of which the fatty acid is shortened by a two-carbon fragment removed as acetyl coenzyme A; the cycle continues until only two or three carbons remain (as acetyl-CoA or propionyl-CoA respectively)
Exact source: MP:0014174

Members (8):
Adck2, Adipoq, Aldh1l2, Gt(ROSA)26Sor, Hsd17b13, Mtln, Oma1, Slc52a3
